familial hyperinsulinemic hypoglycemia 2
Homo sapiens, Rat Genome Database disease ontology annotations

A hyperinsulinemic hypoglycemia characterized by autosomal recessive inheritance of severe hyperinsulinemic hypoglycemia that is resistant to diazoxide treatment that has material basis in mutation in the KCNJ11 gene on chromosome 11p15.1.

Identifier: DOID:0070218
Synonyms: autosomal recessive hyperinsulinemic hypoglycemia due to Kir6.2 deficiency; HHF2
Parent terms: is a autosomal dominant disease; is a autosomal recessive disease; is a hyperinsulinemic hypoglycemia
Evidence codes: IAGP association of genotype and phenotype

Genes annotated directly (1):
- KCNJ11 (potassium inwardly rectifying channel subfamily J member 11): IAGP from ClinVar; IAGP from OMIM; IAGP from ClinVar PMID:10204114; 16 more
